microRNA set: RP11-360F5.3
Species: Homo sapiens
Database: miEAA, NPInter mature

microRNAs (1):
- hsa-miR-106a-3p
